Organism: Rattus norvegicus
Source: Rat Genome Database, Mammalian Phenotype annotations

Genes whose perturbation gives this phenotype (1):
- Il1rl2 (interleukin 1 receptor-like 2): PMID:32048631

Phenotype: decreased interleukin-1 beta secretion
reduction in the production or release of an interleukin-1 subtype that is synthesized as an inactive membrane-bound pro-protein on monocytes, macrophages and other cells; proteolytic processing of the precursor form by caspase 1 results in release of the active form of interleukin-1beta from the membrane
Identifier: MP:0008658
Synonyms: decreased catabloin secretion; decreased IL-1 beta secretion; decreased IL-1b secretion; decreased Il1b secretion; reduced catabloin secretion; reduced IL-1 beta secretion
Parent terms: is a abnormal interleukin-1 beta secretion
